Organism: Caenorhabditis elegans
Source: WormEnrichr library GO Biological Process 2018
Set type: genes annotated to a Gene Ontology biological process

Genes (9):
unc-96 mei-1 rho-1 cul-3 unc-87 unc-22 mel-26 unc-82 unc-89

Set: myosin filament assembly (GO:0031034)
